Organism: Sus scrofa
Source: Gene Ontology annotations
Aspect: cellular component
Evidence codes: IBA biological aspect of ancestor; IEA electronic annotation

Genes annotated directly (2):
- CSF1 (colony stimulating factor 1): part of, IEA
- CSF1R (colony stimulating factor 1 receptor): part of, IBA; IEA

GO term: CSF1-CSF1R complex
A protein complex consisting of a macrophage colony-stimulating factor (CSF1, also called M-CSF) dimer bound to a dimerized receptor (CSF1R, also called FMS). Receptor dimerization requires the presence of the ligand.
Identifier: GO:1990682
Synonyms: CSF1:C-FMS complex; M-CSF:FMS complex; macrophage colony-stimulating factor:receptor complex
Parent terms: is a protein-containing complex
